Organism: Homo sapiens
Source: Harmonizome dataset Pathway Commons Protein-Protein Interactions
Set type: interacting protein
Association: protein-protein associations from low-throughput or high-throughput protein-protein interaction data
Measurement: association by data aggregation

Genes (5):
CDC42 LURAP1 RAC1 RHOJ UBC

Set: DOCK10
dedicator of cytokinesis 10. This gene encodes a member of the dedicator of cytokinesis protein family. Members of this family are guanosine nucleotide exchange factors for Rho GTPases and defined by the presence of conserved DOCK-homology regions. The encoded protein belongs to the D (or Zizimin) subfamily of DOCK proteins, which also contain an N-terminal pleckstrin homology domain. Alternatively spliced transcript variants that encode different isoforms have been described. [provided by RefSeq, Mar 2014] (NCBI Entrez Gene Database, 55619)
Link: http://www.ncbi.nlm.nih.gov/gene/55619
